Organism: Homo sapiens
Source: Probes & Drugs

Targets (6):
- TIMM23 (translocase of inner mitochondrial membrane 23): biochemical pActivity 4.82
- RAB9A (RAB9A, member RAS oncogene family): biochemical pActivity 5.65
- NPC1 (NPC intracellular cholesterol transporter 1): biochemical pActivity 5.45
- SMN1 (survival of motor neuron 1, telomeric): biochemical pActivity 4.55
- ALDH1A1 (aldehyde dehydrogenase 1 family member A1): biochemical pActivity 4.4
- KDM4E (lysine demethylase 4E): biochemical pActivity 4.45

Compound: WAY-386513
